Organism: Homo sapiens
Source: miEAA, NPInter precursor

microRNAs (1):
hsa-mir-191

microRNA set: NONHSAG051974
